Reactome Pathways 2024
Organism: Homo sapiens
Source: Enrichr
Each entry lists genes taking part in a curated pathway.

VEGF Binds To VEGFR Leading To Receptor Dimerization: FLT1, FLT4, KDR, PGF, VEGFA, VEGFB, VEGFC, VEGFD
VEGF Ligand-Receptor Interactions: FLT1, FLT4, KDR, PGF, VEGFA, VEGFB, VEGFC, VEGFD
Budding: HA, M, XK, PNP, NS, BLOC1S6, PBRM1, PB2
VLDL Assembly: APOB, APOC1, APOC4, MTTP, P4HB
VLDL Clearance: APOB, APOBR, APOC1, APOC4, LSR, VLDLR
Vasopressin-like Receptors: AVP, AVPR1A, AVPR1B, AVPR2, OXT, OXTR
Viral RNP Complexes In The Host Cell Nucleus: HSPA1A, M, PNP, NS, BLOC1S6, PBRM1, PB2
Virion Assembly And Release 9679509: 3A, 7A, E, M, N, S, SARS CORONAVIRUS
Virion Assembly And Release 9694322: 3A, 7A, E, M, N, S, SARS CORONAVIRUS
Vitamin B1 (Thiamin) Metabolism: SLC19A2, SLC19A3, SLC25A19, THTPA, TPK1
Vitamin B2 (Riboflavin) Metabolism: ACP5, ENPP1, FLAD1, RFK, SLC52A1, SLC52A2, SLC52A3
Vitamin C (Ascorbate) Metabolism: CYB5A, CYB5R3, GSTO1, GSTO2, SLC23A1, SLC23A2, SLC2A1, SLC2A3
Vitamins: CYP24A1, CYP26A1, CYP26B1, CYP26C1, CYP27B1, CYP2R1
WNT Mediated Activation Of DVL: CSNK1E, CSNK2A1, CSNK2A2, CSNK2B, DVL1, DVL2, DVL3, PIP5K1B
cRNA Synthesis: PNP, NS, BLOC1S6, PBRM1, PB2
Formation Of The Editosome: A1CF, APOBEC1, APOBEC2, APOBEC3A, APOBEC3B, APOBEC3C, APOBEC3H, APOBEC4
mRNA Editing C To U Conversion: A1CF, APOBEC1, APOBEC2, APOBEC3A, APOBEC3B, APOBEC3C, APOBEC3H, APOBEC4
Mitochondrial Fatty Acid Beta-Oxidation Of Unsaturated Fatty Acids: ACADL, ACADM, DECR1, ECI1, HADHA, HADHB
p75NTR Negatively Regulates Cell Cycle Via SC1: HDAC1, HDAC2, HDAC3, NGF, NGFR, PRDM4
vRNA Synthesis: PNP, NS, BLOC1S6, PARP1, PBRM1, PB2
vRNP Assembly: HSP90AA1, IPO5, PNP, NS, BLOC1S6, PBRM1, PB2
Wax And Plasmalogen Biosynthesis: AGPS, AWAT1, AWAT2, DHRS7B, FAR1, FAR2, GNPAT
